intracellular iron ion homeostasis
Candida albicans SC5314, Gene Ontology annotations

A homeostatic process involved in the maintenance of a steady state level of iron ions within a cell.

Identifier: GO:0006879
Synonyms: cellular iron ion homeostasis
Parent terms: is a intracellular monoatomic cation homeostasis; is a inorganic ion homeostasis
Child terms with annotated genes: cellular response to iron ion starvation (13); iron import into cell (14)
Aspect: biological process
Evidence codes: IBA biological aspect of ancestor; IEA electronic annotation; IGI genetic interaction; IMP mutant phenotype; NAS non-traceable author statement

Genes annotated directly (13):
- AFT2 (Aft2p): acts upstream of or within, IMP PMID:23626810
- CAALFM_CR00430CA (uncharacterized protein): acts upstream of or within, IEA | involved in, IBA
- CFL2 (Cfl2p): acts upstream of or within, NAS PMID:11737641 | involved in, IBA
- CSA1 (Csa1p): acts upstream of or within, IMP PMID:15306022 | involved in, IBA
- CSA2 (Csa2p): acts upstream of or within, IMP PMID:24796871
- GRX3 (monothiol glutaredoxin): acts upstream of or within, IMP PMID:32525871 | involved in, IBA
- HMX1 (Hmx1p): acts upstream of or within, IMP PMID:12634327; IMP PMID:14615478
- IRO1 (Iro1p): acts upstream of or within, IGI with CGD:CAL0006762, SGD:S000003039 PMID:11223939; IMP PMID:16237272
- MRS4 (Fe(2+) transporter): acts upstream of or within, IMP PMID:22846114
- PGA10 (Pga10p): acts upstream of or within, IMP PMID:15306022 | involved in, IBA
- RBT5 (Rbt5p): acts upstream of or within, IMP PMID:15306022 | involved in, IBA
- SEF1 (Sef1p): acts upstream of or within, IMP PMID:21843869
- SFU1 (Sfu1p): acts upstream of or within, IMP PMID:15387822

Genes annotated directly: involved in, IBA (24):
- ATM1 (ATP-binding cassette Fe/S cluster precursor transporter)
- CAALFM_C111020WA (uncharacterized protein)
- CAALFM_C304360WA (uncharacterized protein)
- CAALFM_C700430WA (putative ferric-chelate reductase)
- CAALFM_CR06870CA (uncharacterized protein)
- CAALFM_CR07300WA (uncharacterized protein)
- CFL1 (Cfl1p)
- CFL11 (Cfl11p)
- CFL4 (ferric/cupric-chelate reductase)
- CFL5 (ferric-chelate reductase)
- CUP2 (Cup2p)
- FRE10 (Fre10p)
- FRE3 (Fre3p)
- FRE7 (Fre7p)
- FRE9 (Fre9p)
- FRP1 (Frp1p)
- ISU1 (iron-binding protein)
- MAC1 (Mac1p)
- PGA7 (Pga7p)
- SIT1 (siderophore transporter)
- SMF11
- SMF12 (divalent metal ion transporter)
- SMF13
- SMF3 (putative divalent metal ion transporter)

Further genes annotated to more specific terms (14):
ALS3, FET33, FET99, FET3, FET31, RIM101, IRF1, ZCF20, CGA1, CAALFM_C109780CA, CAALFM_C203530WA, FET34, FTR1, FRP2
